Coat hanger sign of ribs
Homo sapiens, Human Phenotype Ontology gene annotations

An abnormal morphology of the ribs consisting of shorted, abnormally curved ribs. On posteroanterior chest radiography, the ribs show a curvature resembling that of a coat hanger (clothes hanger).

Identifier: HP:0006665
Parent terms: is a Abnormal rib morphology

Genes with this phenotype in their diseases (4):
- DLK1 (delta like non-canonical Notch ligand 1): Kagami-Ogata syndrome due to maternal 14q32.2 hypermethylation (ORPHA:254534, very frequent); Kagami-Ogata syndrome due to paternal uniparental disomy of chromosome 14 (ORPHA:96334, obligate); Kagami-Ogata syndrome due to maternal 14q32.2 microdeletion (ORPHA:254528, very frequent)
- MEG3 (maternally expressed 3): Kagami-Ogata syndrome due to maternal 14q32.2 hypermethylation (ORPHA:254534, very frequent); Kagami-Ogata syndrome due to paternal uniparental disomy of chromosome 14 (ORPHA:96334, obligate); Kagami-Ogata syndrome due to maternal 14q32.2 microdeletion (ORPHA:254528, very frequent)
- RTL1 (retrotransposon Gag like 1): Kagami-Ogata syndrome due to maternal 14q32.2 hypermethylation (ORPHA:254534, very frequent); Kagami-Ogata syndrome due to paternal uniparental disomy of chromosome 14 (ORPHA:96334, obligate); Kagami-Ogata syndrome due to maternal 14q32.2 microdeletion (ORPHA:254528, very frequent)
- FLNA (filamin A): frontometaphyseal dysplasia 1 (OMIM:305620)
